Organism: Pseudomonas aeruginosa PAO1
Source: Gene Ontology annotations
Aspect: molecular function
Evidence codes: IBA biological aspect of ancestor; IEA electronic annotation

Genes annotated directly (2):
- PA2625 (hypothetical protein): enables, IBA
- PA3755 (hypothetical protein): enables, IBA

Genes annotated directly: enables, IEA (4):
PA2972, PA1792, PA4478, ppx

Further genes annotated to more specific terms (204):
aotP, apaH, aprD, aspP, bacA, braF, braG, ccmA, clpA, clpB, clpV1, clpX, cysA, cysN, dnaB, dnaK, dut, era, fepC, ffh, fleN, flhF, fliI, ftsE, ftsH,
ftsY, ftsZ, fusA1, fusA2, hasD, hisE, hisI, hisP, hscA, hslU, htpG, infB, kdpB, lepA, lon, mgtA, minD, modC, msbA, mutL, nirQ, nosF, obg, PA0073, PA0136,
PA0168, PA0184, PA0206, PA0326, PA0387, PA0428, PA0459, PA0603, PA0657, PA0686, PA0716, PA0779, PA0787, PA0860, PA0935, PA0954, PA1045, PA1068, PA1113, PA1256, PA1339, PA1386, PA1425, PA1429, PA1527,
PA1549, PA1662, PA1697, PA1759, PA1807, PA1823, PA1876, PA1964, PA2061, PA2294, PA2308, PA2329, PA2341, PA2350, PA2353, PA2371, PA2408, PA2435, PA2613, PA2677, PA2707, PA2725, PA2812, PA2840, PA2857,
PA2875, PA2912, PA2942, PA2945, PA2987, PA3019, PA3070, PA3187, PA3212, PA3219, PA3228, PA3254, PA3272, PA3314, PA3365, PA3375, PA3376, PA3442, PA3447, PA3481, PA3514, PA3538, PA3672, PA3690, PA3728,
PA3754, PA3838, PA3891, PA3920, PA3937, PA3961, PA4037, PA4064, PA4143, PA4192, PA4222, PA4223, PA4282, PA4322, PA4358, PA4400, PA4438, PA4456, PA4461, PA4505, PA4506, PA4539, PA4594, PA4595, PA4673,
PA4706, PA4789, PA4861, PA4862, PA4873, PA4909, PA4910, PA4943, PA4952, PA5037, PA5074, PA5094, PA5152, PA5176, PA5209, PA5210, PA5231, PA5252, PA5376, PA5503, PA5567, phnC2, pilB, pilT, potA2,
ppa, prfC, priA, pstB, pvdE, pvdT, rbsA, recB, recD, recG, rep, rhl, rppH, ruvB, secA, selB, spuF, surE, tadA, tadZ, tufA, typA, ureG, uvrA, uvrB,
uvrD, wzt, xcpR, znuC

GO term: pyrophosphatase activity
Catalysis of the hydrolysis of a pyrophosphate bond (diphosphate bond) between two phosphate groups.
Identifier: GO:0016462
Parent terms: is a hydrolase activity, acting on acid anhydrides, in phosphorus-containing anhydrides
Child terms with annotated genes: acylphosphatase activity (1); exopolyphosphatase activity (2); inorganic diphosphate phosphatase activity (1); dinucleotide phosphatase activity (1); phosphoribosyl-ATP diphosphatase activity (2); thiamine diphosphate phosphatase activity (1); UDP-2,3-diacylglucosamine hydrolase activity (2); bis(5'-nucleosyl)-tetraphosphatase activity (1); coenzyme A diphosphatase activity (1); nucleoside diphosphate phosphatase activity (2); ribonucleoside triphosphate phosphatase activity (187); ADP-sugar pyrophosphatase activity (2); mRNA 5'-diphosphatase activity (1); nucleoside triphosphate diphosphatase activity (7); ADP-ribose diphosphatase activity (1); inorganic triphosphate phosphatase activity (1); isoprenoid diphosphate phosphatase activity (1); RNA NAD-cap (NMN-forming) hydrolase activity (1)
